GO term: intestinal epithelial structure maintenance
Species: Rattus norvegicus
Database: Gene Ontology annotations
Description: A tissue homeostatic process required for the maintenance of the structure of the intestinal epithelium.
Identifier: GO:0060729
Synonyms: epithelial structure maintenance of intestine; maintenance of intestinal epithelium
Parent terms: is a maintenance of gastrointestinal epithelium
Aspect: biological process
Evidence codes: IEA electronic annotation; ISO sequence orthology; ISS sequence or structural similarity

Genes annotated directly (7):
- Il10ra (interleukin 10 receptor subunit alpha): involved in, IEA; ISO
- Tlr4 (toll-like receptor 4): involved in, ISO
- Sox9 (SRY-box transcription factor 9): acts upstream of or within, ISO | involved in, ISS
- Il17a (interleukin 17A): involved in, ISO
- Zfp830 (zinc finger protein 830): acts upstream of or within, ISO
- Inava (innate immunity activator): involved in, IEA; ISO
- Hspb1 (heat shock protein family B (small) member 1): involved in, ISO
